# AMshR

Organism: Caenorhabditis elegans
Source: WormBase anatomy annotations

Embryonic cell of pedigree ABpraapaapp, amphid sheath cell, right.

Genes expressed here (25):
- toh-1 (Zinc metalloproteinase nas-26): WBPaper00035910 | enriched, WBPaper00061340
- clh-1 (CBS domain-containing protein): WBPaper00048997
- unc-71 (Disintegrin and metalloproteinase domain-containing protein unc-71): WBPaper00002626
- grl-28 (Ground-like domain-containing protein): WBPaper00028754
- srh-270 (Serpentine Receptor, class H): partial, WBPaper00053510
- pst-1 (Adenosine 3'-phospho 5'-phosphosulfate transporter 1): WBPaper00036358
- ant-1.4 (ADP/ATP translocase): WBPaper00031899
- ztf-16 (Zinc finger protein ztf-16): WBPaper00040681 | enriched, WBPaper00061340
- rig-3 (Neuronal immunoglobulin domain-containing protein rig-3): WBPaper00033047
- dab-1 (PID domain-containing protein): WBPaper00006219
- pezo-1 (Piezo-type mechanosensitive ion channel component 1): WBPaper00062438
- dpy-31 (Zinc metalloproteinase dpy-31): WBPaper00035910
- inx-5 (Innexin-5): WBPaper00034741
- unc-73 (CRAL-TRIO domain-containing protein;DH domain-containing protein;Rho guanine nucleotide exchange factor 26;Triple functional domain protein): WBPaper00003027
- nas-31 (Zinc metalloproteinase nas-31): WBPaper00035910 | enriched, WBPaper00061340
- hlh-29 (BHLH domain-containing protein): WBPaper00029063
- acd-1 (DEgenerin Like): WBPaper00032104
- inx-12 (Innexin-12): WBPaper00034741 | enriched, WBPaper00061340
- pps-1 (Sulfate adenylyltransferase): WBPaper00027123
- spig-11 (DUF19 domain-containing protein): WBPaper00032104 | enriched, WBPaper00061340
- daf-6 (SSD domain-containing protein): WBPaper00025237 | enriched, WBPaper00061340
- nsy-7 (Transcription factor nsy-7): WBPaper00032896
- nas-11 (Zinc metalloproteinase nas-11): WBPaper00035910
- ced-7 (ABC transporter ced-7;ABC transporter domain-containing protein): WBPaper00003091
- inx-13 (Innexin): WBPaper00034741 | enriched, WBPaper00061340

Genes expressed here: enriched, WBPaper00061340 (291):
gldi-7, F52C9.5, F59E11.2, atf-8, F59A7.5, F25D1.5, mam-8, Y38H6A.5, pqn-16, snf-3, F31D5.2, R07A4.4, C02G6.3, hhat-2, rft-1, chst-1, gpap-1, srlf-1, F17H10.2, vha-9, srlf-28, W07G4.8, spig-9, Y79H2A.12, unc-23,
lpr-6, F40G12.6, best-13, W03C9.6, btb-18, dyf-4, exc-12, Y26E6A.3, gad-3, C03G6.17, K01A6.8, slt-1, mrp-2, C30F12.5, bgnt-1.1, gst-36, ifb-1, srr-1, fut-8, F11E6.10, dpf-2, F11E6.8, C35D6.4, nkb-3, F44E2.10,
F49C12.12, R06C1.4, K04B12.2, str-94, tre-5, gst-10, ZK909.3, dbd-7, C25E10.13, T19H12.3, gst-23, F35B12.9, C18B10.6, lin-33, lpr-3, cutl-11, ttr-51, vem-1, spig-10, dhsl-4, Y39H10A.1, F15H9.1, clec-224, T19D12.2, Y49F6B.12,
lec-2, F59D12.3, T13C2.2, R05A10.4, fbxb-101, Y57G11C.38, Y32G9B.1, F59A7.2, K03B4.9, nssp-35, srd-10, K01A2.5, frpr-6, F46G11.2, T07G12.2, gmap-2, C04A11.1, Y67A10A.11, H05C05.4, F47B8.8, srlf-15, F23F1.6, hsp-43, C34B2.11, lim-8,
glct-6, srp-6, C31H5.1, ttr-15, tor-1, Y48G9A.7, cal-5, hrg-14, F40F8.4, dhs-15, str-66, nhr-56, C08H9.15, nas-8, math-1, C27A7.8, T24A6.20, pugs-1, F07C6.3, K12G11.6, Y42G9A.2, nhr-67, glt-5, F58D5.2, srlf-24,
F38H4.4, rom-2, nhr-31, klp-6, R04B3.3, nex-3, Y54G2A.32, F11C7.2, nra-1, F16F9.3, F13H10.6, T01D3.3, spig-4, Y22D7AL.6, rdy-2, gst-28, C25E10.16, C54F6.6, syx-2, D2092.8, Y87G2A.16, tag-209, R05A10.2, Y48G1BL.7, gei-18,
cutl-6, glam-1, ceh-37, ifa-4, sre-14, npr-42, F53F4.1, txt-17, exc-1, C17G1.5, F59F5.7, hhat-1, aff-1, ugt-52, Y71G12B.31, Y69A2AR.22, B0244.16, vha-5, C12D5.10, srh-46, ZK418.7, clc-5, R12C12.5, C34C6.3, C50F4.10,
hmit-1.2, R11D1.13, R13D7.2, sma-5, sra-39, R05G6.10, cpg-22, srlf-32, Y73B6A.3, T19C3.2, ZK1055.7, che-14, B0285.6, Y51H7C.12, T05A7.7, smex-1, Y57G11C.31, mltn-13, K09B3.1, vpat-1, K11H12.7, Y73C8C.4, ugt-2, F32A5.4, K11E4.1,
W06A11.1, ttr-43, nhr-204, lad-2, F20G2.2, ZK669.5, vha-2, nsy-4, cyp-33A1, C25E10.11, ZK470.14, srap-1, K09G1.1, vha-13, vha-19, K01A6.7, spp-31, gst-5, Y56A3A.6, T05C1.1, T25B9.12, M03F8.5, nhr-173, C27A7.3, F35C11.7,
B0222.11, F52E1.2, F40G12.5, ncx-2, madf-1, Y23H5B.3, magu-2, R10H1.1, C01C10.2, pros-1, spp-19, M110.8, T23B3.2, F59D12.2, D2030.12, ifa-1, lbp-7, kcc-3, vha-8, nac-2, ptr-11, Y46H3C.7, C18B2.2, nhr-7, wrt-5,
cutl-21, R05A10.3, vep-2, C05D12.1, bigr-1, cka-1, C08F11.1, T25B9.11, F47B8.13, srr-4, cest-32, M176.5, Y69H2.1, vha-17, tor-2, Y57E12AR.1, dlhd-1, ZK563.2, vha-12, T01C8.2, srlf-3, F26C11.1, ugt-45, B0478.3, clc-2,
M03E7.2, F22D6.15, Y39E4B.5, spig-7, ttx-1, cfh-1, vha-10, spig-1, Y38H6A.3, vha-11, ZK856.7, C12D12.3, gst-33, T04C12.11, F53H4.3, pqn-35

Identifier: WBbt:0003933
Synonyms: ABpraapaapp
Parent terms: is a amphid sheath cell; is a embryonic cell; part of amphid right sensillum
